Organism: Homo sapiens
Source: Harmonizome dataset GO Molecular Function Annotations
Set type: molecular function
Association: gene-molecular function associations from curated gene annotations
Measurement: association by literature curation

Genes (9):
RPEL1 GLCE RPE GALE GNE GALM RENBP FUOM DSE

Gene set: racemase and epimerase activity, acting on carbohydrates and derivatives
Catalysis of a reaction that alters the configuration of one or more chiral centers in a carbohydrate molecule. (Gene Ontology, GO_0016857)
Link: http://amigo.geneontology.org/amigo/term/GO:0016857
